GO term: COPII-coated ER to Golgi transport vesicle
Species: Drosophila melanogaster
Database: Gene Ontology annotations
Description: A vesicle with a coat formed of the COPII coat complex proteins. The COPII coat complex is formed by the Sec23p/Sec24p and the Sec13p/Sec31p heterodimers. COPII-associated vesicles transport proteins from the rough endoplasmic reticulum to the Golgi apparatus (anterograde transport).
Identifier: GO:0030134
Synonyms: COPII-associated ER to Golgi transport vesicle; COPII-associated vesicle; COPII-coated vesicle
Parent terms: is a coated vesicle
Child terms with annotated genes: ER to Golgi transport vesicle membrane (13)
Aspect: cellular component
Evidence codes: IBA biological aspect of ancestor; IDA direct assay; ISS sequence or structural similarity; TAS traceable author statement

Genes annotated directly (4):
- CG4293 (uncharacterized protein): is active in, IBA | located in, ISS
- Sec31 (Secretory 31): located in, TAS PMID:11514618
- PAPLA1 (Phosphatidic Acid Phospholipase A1): is active in, IBA | located in, IDA PMID:25002678
- Sec23 (Secretory 23): located in, TAS PMID:11514618

Genes annotated directly: is active in, IBA (16):
- p24-2 (p24-related-2)
- CG31787 (uncharacterized protein)
- CG9308 (uncharacterized protein)
- cni (cornichon)
- opm (opossum)
- CHOp24 (CHOp24)
- CG3500 (uncharacterized protein)
- CG5510 (uncharacterized protein)
- eca (eclair)
- CG7011 (uncharacterized protein)
- cnir (cornichon related)
- p24-1 (p24-related-1)
- Yif1 (Yip1-interacting factor 1)
- bai (baiser)
- loj (logjam)
- ergic53 (ergic53)

Further genes annotated to more specific terms (11):
- CG5969 (uncharacterized protein)
- Membrin (membrin)
- p115 (p115)
- Sar1 (Secretion-associated Ras-related 1)
- SCAP (SREBP cleavage activating protein)
- Sec13 (Secretory 13)
- Sec16 (Secretory 16)
- Sec22 (Secretory 22)
- Sec24AB (Secretory 24AB)
- Sec24CD (Secretory 24CD)
- Vti1a (Vesicle transport through interaction with t-SNAREs 1a)
